Compound: ML060
Species: Homo sapiens
Database: Probes & Drugs

Targets (28):
- POLB (DNA polymerase beta): biochemical pActivity 4.3
- KDM4E (lysine demethylase 4E): biochemical pActivity 5.9
- BLM (BLM RecQ like helicase): biochemical pActivity 5.55
- TDP2 (tyrosyl-DNA phosphodiesterase 2): biochemical pActivity 6.29
- RIN1 (Ras and Rab interactor 1): biochemical pActivity 6.28
- NPSR1 (neuropeptide S receptor 1): biochemical pActivity 5.1
- ABL1 (ABL proto-oncogene 1, non-receptor tyrosine kinase): biochemical pActivity 6.28
- PDIA6 (protein disulfide isomerase family A member 6): biochemical pActivity 6.29
- HTT (huntingtin): biochemical pActivity 5.2
- REL1: biochemical pActivity 6.31
- RECQL (RecQ like helicase): biochemical pActivity 4.4
- CASP9 (caspase 9): biochemical pActivity 6.67
- L3MBTL1 (L3MBTL histone methyl-lysine binding protein 1): biochemical pActivity 5.25
- RORC (RAR related orphan receptor C): biochemical pActivity 5.7
- THRB (thyroid hormone receptor beta): biochemical pActivity 6.15
- GALK1 (galactokinase 1): biochemical pActivity 6.03
- ATG4B (autophagy related 4B cysteine peptidase): biochemical pActivity 5.55
- FBXO3 (F-box protein 3): biochemical pActivity 5.3
- TGR: biochemical pActivity 4.55
- MAPT (microtubule associated protein tau): biochemical pActivity 4.72
- PTPN22 (protein tyrosine phosphatase non-receptor type 22): biochemical pActivity 5.78
- CASP6 (caspase 6): biochemical pActivity 7.2
- HSP90AB1 (heat shock protein 90 alpha family class B member 1): biochemical pActivity 6.38
- DYRK1A (dual specificity tyrosine phosphorylation regulated kinase 1A): biochemical pActivity 6.6
- MPI (mannose phosphate isomerase): biochemical pActivity 4.88
- NCOA3 (nuclear receptor coactivator 3): biochemical pActivity 5.3
- DUSP3 (dual specificity phosphatase 3): biochemical pActivity 5.26
- CASP8 (caspase 8): biochemical pActivity 6.51
